Seminoma
Homo sapiens, Enrichr library GeDiPNet 2023

Set type: genes associated with a disease
Resource: http://gedipnet.bicnirrh.res.in/

Genes (10):
- KEAP1 (kelch like ECH associated protein 1)
- FGFR3 (fibroblast growth factor receptor 3)
- IGF2 (insulin like growth factor 2)
- DICER1 (dicer 1, ribonuclease III)
- ENTPD6 (ectonucleoside triphosphate diphosphohydrolase 6)
- H19 (H19 imprinted maternally expressed transcript)
- STS (steroid sulfatase)
- KIT (KIT proto-oncogene, receptor tyrosine kinase)
- BRCA2 (BRCA2 DNA repair associated)
- HRAS (HRas proto-oncogene, GTPase)
